# lamina

Organism: Drosophila melanogaster
Source: Alliance of Genome Resources curated wild-type expression

Lateral-most synaptic neuropil domain of the adult optic lobes, lying just beneath the compound eyes. It is composed of an array of repetitive cartridge-like units, each of which receives axons from specific sets of ommatidia in the compound eyes.

Genes expressed here (189):
- Atg1 (Autophagy-related 1): (adult stage, immunohistochemistry) PMID:18636236
- Nckx30C: (adult stage, RNA in situ) PMID:10545508
- slmo: (adult stage, in situ reporter) PMID:14673704
- robo1: (adult stage, in situ reporter) PMID:35348658
- CarT: (adult stage, in situ reporter) PMID:26653853
- mir-210: (adult stage, in situ reporter) PMID:30670478
- Atpalpha: (adult stage, immunohistochemistry) PMID:19428365; (adult stage, in situ reporter)
- Cngl (Cyclic nucleotide-gated ion channel-like): (adult stage, immunohistochemistry) PMID:10886412
- sif: (adult stage, immunohistochemistry) PMID:8999801
- dlg1: (adult stage, immunohistochemistry) PMID:20127822; (adult stage, immunohistochemistry) PMID:18171947; 3 more
- aos: (adult stage, in situ reporter) PMID:1606617
- uzip: (adult stage, in situ reporter) PMID:32285519
- Rab21: (adult stage, in situ reporter) PMID:22844416
- bi: (adult stage, RNA in situ) PMID:8325232; (third instar larval stage, in situ reporter) PMID:16423695
- Abi (Abelson interacting protein): (wandering third instar larval stage, immunohistochemistry) PMID:21900504
- Rab35: (adult stage, in situ reporter) PMID:22844416
- trp: (adult stage, immunohistochemistry) PMID:22952921
- Syn: (adult stage, immunohistochemistry) PMID:20127822
- Rab8: (adult stage, in situ reporter) PMID:22844416
- trpl: (adult stage, immunohistochemistry) PMID:22952921; (adult stage, in situ reporter) PMID:24013593
- jus: (adult stage, in situ reporter) PMID:28082408
- b: (adult stage, RNA in situ) PMID:8376987
- rst: (pupal stage, RNA in situ) PMID:7503814; (pupal stage P6, immunohistochemistry) PMID:16380111
- Arpc2: (adult stage, in situ reporter)
- Rab32: (adult stage, in situ reporter) PMID:22844416
- Frq1: (adult stage, immunohistochemistry) PMID:8101711
- Bace: (adult stage, immunohistochemistry) PMID:23152602
- Mmp2: (third instar larval stage, RT-PCR) PMID:11967260; (third instar larval stage, RNA in situ) PMID:11967260
- tutl: (pharate adult stage P8, immunohistochemistry) PMID:19906964; (pharate adult stage P9, immunohistochemistry) PMID:19906964; 1 more
- Rab14: (adult stage, in situ reporter) PMID:22844416
- Khc: (adult stage, immunohistochemistry) PMID:20127822
- Ptp69D (Protein tyrosine phosphatase 69D): (pupal stage P6, immunohistochemistry) PMID:21835342
- blot: (adult stage, in situ reporter)
- Reph: (third instar larval stage, in situ reporter) PMID:22615969; (third instar larval stage, RNA in situ) PMID:22615969
- TfAP-2: (third instar larval stage, immunohistochemistry) PMID:27829368
- cpx: (adult stage, in situ reporter)
- ey: (third instar larval stage, in situ reporter) PMID:19084514
- Pak: (adult stage, immunohistochemistry) PMID:20127822
- Cbp53E: (adult stage, immunohistochemistry) PMID:8478695; (adult stage, RNA in situ) PMID:8478695
- VAChT: (adult stage, immunohistochemistry) PMID:18464935
- CG6983: (adult stage, in situ reporter)
- Rich: (pharate adult stage P8, in situ reporter) PMID:21835342
- Rab19: (adult stage, in situ reporter) PMID:22844416
- Nos: (pharate adult stage P9, immunohistochemistry); (pupal stage P6, immunohistochemistry); 2 more
- chp: (adult stage, immunohistochemistry) PMID:2143163; (pupal stage, immunohistochemistry) PMID:2143163
- norpA: (adult stage, immunohistochemistry) PMID:22952921
- Eph: (third instar larval stage, immunohistochemistry) PMID:22615969
- E(spl)mdelta-HLH: (third instar larval stage, RNA in situ) PMID:24077308
- Pph13: (adult stage, RNA in situ) PMID:10525194
- Cam: (adult stage, in situ reporter); (adult stage, RNA in situ) PMID:1280154
- l(3)03773: (adult stage, in situ reporter)
- vvl: (adult stage, in situ reporter) PMID:21303851; (adult stage, immunohistochemistry) PMID:21303851
- Galphaq: (adult stage, immunohistochemistry) PMID:22952921; (adult stage, immunohistochemistry) PMID:10608815; 2 more
- L: (third instar larval stage, RNA in situ) PMID:24077308
- brp: (adult stage, immunohistochemistry) PMID:21760878; (adult stage, immunohistochemistry) PMID:20127822
- Vha55: (adult stage, immunohistochemistry) PMID:15607501
- Galphao: (adult stage, immunohistochemistry) PMID:2108229
- cry: (adult stage, in situ reporter) PMID:21760878
- cac: (adult stage, immunohistochemistry) PMID:22952921
- fj (four-jointed): (third instar larval stage, RNA in situ) PMID:8606003
- CG7985 (uncharacterized protein): (adult stage, in situ reporter) PMID:32285519
- e: (adult stage, northern) PMID:9852943; (adult stage, immunohistochemistry) PMID:12205712; 4 more
- 18w: (adult stage, in situ reporter)
- Egfr: (third instar larval stage, RNA in situ) PMID:1674921; (P-stage, RNA in situ) PMID:1674921
- pnt: (adult stage, in situ reporter)
- Gli: (adult stage, in situ reporter)
- w: (adult stage, immunohistochemistry) PMID:18931318
- fax: (adult stage, in situ reporter)
- Inx2: (adult stage, immunohistochemistry) PMID:24550312; (adult stage, RNA in situ) PMID:10352230
- homer: (pharate adult stage P11(ii), immunohistochemistry) PMID:11784787; (pharate adult stage P12, immunohistochemistry) PMID:11784787; 15 more
- AstC-R1 (Allatostatin C receptor 1): (adult stage, RNA in situ) PMID:12167655
- shakB (shaking B): (adult stage, RNA in situ) PMID:10440730
- comt: (adult stage, immunohistochemistry) PMID:11389191
- bdl: (third instar larval stage, immunohistochemistry) PMID:27131624; (pharate adult stage P8, immunohistochemistry) PMID:24174674; 1 more
- CadN: (pupal stage P7, immunohistochemistry) PMID:11906210
- 14-3-3zeta: (adult stage, transcript expression) PMID:1349290
- bel: (adult stage, in situ reporter)
- Rab1: (adult stage, in situ reporter) PMID:22844416
- CASK: (adult stage, immunohistochemistry) PMID:8617233
- tau (tau): (adult stage, western) PMID:11578871
- ort: (adult stage, in situ reporter) PMID:18957224; (adult stage, in situ reporter) PMID:16822982; 5 more
- Rab39: (adult stage, in situ reporter) PMID:22844416
- stan: (pupal stage P6, immunohistochemistry) PMID:12754514; (third instar larval stage, immunohistochemistry) PMID:12747830; 2 more
- Myo61F: (adult stage, immunohistochemistry) PMID:17855510
- Rab4: (adult stage, in situ reporter) PMID:22844416
- Gbeta76C: (adult stage, immunohistochemistry) PMID:10608815
- GluClalpha: (adult stage, in situ reporter) PMID:31535971
- Ggamma30A: (adult stage, immunohistochemistry) PMID:10608815
- sgg (shaggy): (adult stage, in situ reporter)
- Optix: (adult stage, in situ reporter) PMID:25074684
- Lasp: (adult stage, in situ reporter)
- oc: (pupal stage, in situ reporter) PMID:8575625
- Rift: (adult stage, in situ reporter)
- msi: (adult stage, in situ reporter) PMID:8043282
- N: (late third instar larval stage, immunohistochemistry) PMID:21146517
- RabX4: (adult stage, in situ reporter) PMID:22844416
- bsh: (pupal stage P6, immunohistochemistry) PMID:23454478; (adult stage, immunohistochemistry) PMID:23454478; 8 more
- Rab3: (adult stage, in situ reporter) PMID:22844416
- ITP: (adult stage, in situ reporter) PMID:21760878
- ap: (pupal stage P7, in situ reporter) PMID:23454478; (pharate adult stage P8, in situ reporter) PMID:23454478; 6 more
- Ephrin: (third instar larval stage, immunohistochemistry) PMID:22615969
- GABA-B-R2: (adult stage, immunohistochemistry) PMID:18464935
- trio (trio): (adult stage, immunohistochemistry) PMID:10798397
- inaC (inactivation no afterpotential C): (adult stage, immunohistochemistry) PMID:22952921
- Amph: (adult stage, in situ reporter)
- Sema1a: (third instar larval stage, immunohistochemistry) PMID:16611816
- fra (frazzled): (adult stage, immunohistochemistry) PMID:22794263
- per: (adult stage, in situ reporter) PMID:10842219; (adult stage, immunohistochemistry) PMID:1382123
- vnd: (adult stage, RNA in situ) PMID:21422076; (adult stage, immunohistochemistry) PMID:21422076
- gogo: (pupal stage P6, immunohistochemistry) PMID:18341990
- Rab26: (adult stage, in situ reporter) PMID:22844416
- CG7675: (adult stage, in situ reporter)
- Csp: (adult stage, immunohistochemistry) PMID:20127822; (adult stage, immunohistochemistry) PMID:8310297; 1 more
- bero: (adult stage, in situ reporter)
- Pdfr: (adult stage, in situ reporter) PMID:20394051
- t: (adult stage, immunohistochemistry) PMID:17154266
- nrv2: (adult stage, in situ reporter) PMID:19428365
- rut: (adult stage, in situ reporter) PMID:9120439
- Eaat1: (adult stage, in situ reporter) PMID:20127822
- CG33494: (third instar larval stage, RNA in situ) PMID:24077308
- Rab6: (adult stage, in situ reporter) PMID:22844416
- Nop56: (third instar larval stage, immunohistochemistry) PMID:24077308
- Sec15: (pupal stage P6, immunohistochemistry) PMID:21835342
- CG10376: (third instar larval stage, RNA in situ) PMID:24077308
- HisCl1: (adult stage, in situ reporter) PMID:30651542; (adult stage, in situ reporter) PMID:18632929; 1 more
- verm: (adult stage, immunohistochemistry) PMID:18428030
- Oda: (adult stage, in situ reporter)
- ChAT: (adult stage, immunohistochemistry) PMID:10441750; (adult stage, in situ reporter) PMID:21120933; 3 more
- GILT1 (Gamma-interferon-inducible lysosomal thiol reductase 1): (adult stage, in situ reporter)
- nAChRbeta1: (pupal stage, transcript expression) PMID:2624744; (pupal stage, RNA in situ) PMID:2624744; 2 more
- Bsg: (adult stage, in situ reporter); (adult stage, immunohistochemistry) PMID:17729283
- alpha-Cat: (pupal stage P7, immunohistochemistry) PMID:11906210
- NT1: (larval stage, RNA in situ) PMID:19018662
- ms(3)98B: (adult stage, in situ reporter)
- dac (dachshund): (pupal stage P7, immunohistochemistry) PMID:23454478; (pupal stage P5(i), immunohistochemistry) PMID:23454478; 7 more
- Sytbeta: (adult stage, in situ reporter)
- Appl: (pupal stage, immunohistochemistry) PMID:8764652; (adult stage, immunohistochemistry) PMID:23152602; 1 more
- Rbp9: (adult stage, western) PMID:7680064
- Unc-115a (Uncoordinated 115a): (adult stage, in situ reporter)
- repo: (adult stage, in situ reporter) PMID:24550312; (adult stage, in situ reporter) PMID:7926782
- Vmat: (adult stage, RNA in situ) PMID:18989452; (pharate adult stage, immunohistochemistry) PMID:16189511; 1 more
- Eps-15: (adult stage, immunohistochemistry) PMID:20127822
- alpha-Man-Ia: (adult stage, in situ reporter) PMID:7729592
- ORMDL: (adult stage, in situ reporter)
- Rab5: (adult stage, in situ reporter) PMID:22844416
- Rdl: (adult stage, in situ reporter) PMID:18464935
- CG14160: (adult stage, in situ reporter) PMID:32285519
- slp1: (adult stage, in situ reporter)
- Rab2: (adult stage, in situ reporter) PMID:22844416
- br: (pupal stage P5(i), immunohistochemistry) PMID:19883497; (prepupal stage P3, immunohistochemistry) PMID:19883497; 12 more
- sim: (third instar larval stage, immunohistochemistry) PMID:21945234; (third instar larval stage, in situ reporter) PMID:21945234
- VhaSFD: (adult stage, immunohistochemistry) PMID:15607501
- VGAT: (adult stage, immunohistochemistry) PMID:20435823; (adult stage, immunohistochemistry) PMID:18464935
- SK: (adult stage, immunohistochemistry) PMID:21957252
- Myo10A: (adult stage, in situ reporter)
- fusl (fuseless): (adult stage, immunohistochemistry) PMID:18385325
- RabX1: (adult stage, in situ reporter) PMID:22844416
- Rab11: (adult stage, immunohistochemistry) PMID:16172984; (adult stage, in situ reporter) PMID:22844416
- onecut: (adult stage, immunohistochemistry) PMID:11025207
- KCNQ (KCNQ potassium channel): (adult stage, RNA in situ) PMID:16267222
- vig: (adult stage, in situ reporter)
- jeb: (pupal stage P6, immunohistochemistry) PMID:21835342
- VGlut (Vesicular glutamate transporter): (adult stage, in situ reporter) PMID:21573163
- tim: (adult stage, western) PMID:8625406
- E(spl)m7-HLH: (third instar larval stage, RNA in situ) PMID:24077308
- Sema1b: (adult stage, in situ reporter)
- Gycalpha99B: (adult stage, immunohistochemistry) PMID:7797526
- Rab23: (adult stage, in situ reporter) PMID:22844416
- Rab7: (adult stage, in situ reporter) PMID:22844416
- tll: (larval stage, immunohistochemistry) PMID:19084514
- veli: (adult stage, immunohistochemistry) PMID:18177979
- shg: (adult stage, in situ reporter)
- mge: (adult stage, in situ reporter)
- RhoGEF2: (adult stage, in situ reporter)
- nonA: (adult stage, immunohistochemistry) PMID:1740687
- hth: (adult stage, immunohistochemistry) PMID:23454478
- Rab18: (adult stage, in situ reporter) PMID:22844416
- Xpac: (adult stage, in situ reporter) PMID:7673233
- rau: (third instar larval stage, RNA in situ) PMID:24077308
- Rab27: (adult stage, in situ reporter) PMID:22844416
- nSyb: (adult stage, immunohistochemistry) PMID:11116220
- Vsx1: (third instar larval stage, in situ reporter) PMID:18723351
- AstC-R2: (adult stage, RNA in situ) PMID:12167655
- Syx1A: (adult stage, immunohistochemistry) PMID:8978057; (adult stage, immunohistochemistry) PMID:11116220
- Gad1: (adult stage, immunohistochemistry) PMID:18464935
- mir-1000: (adult stage, in situ reporter) PMID:25643297
- ogre: (adult stage, RNA in situ) PMID:10352230
- Ih: (adult stage, western) PMID:25831426; (adult stage, immunohistochemistry) PMID:25831426
- larp: (adult stage, in situ reporter)

Further genes annotated to more specific terms (13):
Alk, Dg, dimm, Dys, Fic, gcm, gek, lama, not, pros, sdk, Synj, Vdup1

Identifier: FBbt:00003708
Synonyms: LA
Parent terms: is a anterior ectoderm derivative; is a synaptic neuropil domain; part of adult optic lobe
Child terms with annotated genes: lamina plexus (6); optic cartridge (10); adult lamina neuropil associated glial cell (7)
